Organism: Mus musculus
Source: MSigDB 2026.2.Mm, GO biological process

Members (84):
- Actl6a (actin-like 6A)
- Actr5 (ARP5 actin-related protein 5)
- Actr8 (ARP8 actin-related protein 8)
- Amot (angiomotin)
- B4galt5 (UDP-Gal:betaGlcNAc beta 1,4-galactosyltransferase, polypeptide 5)
- Bag6 (BCL2-associated athanogene 6)
- Ccsap (centriole, cilia and spindle associated protein)
- Cfl1 (cofilin 1, non-muscle)
- Crb2 (crumbs family member 2)
- Ctnnb1 (catenin beta 1)
- Dhx36 (DEAH-box helicase 36)
- Dr1 (down-regulator of transcription 1)
- Ehmt1 (euchromatic histone methyltransferase 1)
- Foxa2 (forkhead box A2)
- Hes1 (hes family bHLH transcription factor 1)
- Hesx1 (homeobox gene expressed in ES cells)
- Hnf4a (hepatic nuclear factor 4, alpha)
- Hspa5 (heat shock protein family A (Hsp70) member 5)
- Ino80 (INO80 complex subunit)
- Ino80b (INO80 complex subunit B)
- Ino80c (INO80 complex subunit C)
- Ino80d (INO80 complex subunit D)
- Insr (insulin receptor)
- Kat14 (lysine acetyltransferase 14)
- Kat2a (K(lysine) acetyltransferase 2A)
- Khdc3 (KH domain containing 3, subcortical maternal complex member)
- Lama1 (laminin, alpha 1)
- Lama2 (laminin, alpha 2)
- Lama3 (laminin, alpha 3)
- Lama4 (laminin, alpha 4)
- Lama5 (laminin, alpha 5)
- Lhx1 (LIM homeobox protein 1)
- Mbip (MAP3K12 binding inhibitory protein 1)
- Mcrs1 (microspherule protein 1)
- Msx1 (msh homeobox 1)
- Nfe2l2 (nuclear factor, erythroid derived 2, like 2)
- Nfrkb (nuclear factor related to kappa B binding protein)
- Nipbl (NIPBL cohesin loading factor)
- Nlrp4f (NLR family, pyrin domain containing 4F)
- Nlrp5 (NLR family, pyrin domain containing 5)
- Noct (nocturnin)
- Nodal (nodal growth differentiation factor)
- Nr2c2 (nuclear receptor subfamily 2, group C, member 2)
- Osr1 (odd-skipped related transcription factor 1)
- Osr2 (odd-skipped related 2)
- Otx2 (orthodenticle homeobox 2)
- Pafah1b1 (platelet-activating factor acetylhydrolase, isoform 1b, subunit 1)
- Phlda2 (pleckstrin homology like domain, family A, member 2)
- Plcb1 (phospholipase C, beta 1)
- Poglut1 (protein O-glucosyltransferase 1)
- Rab14 (RAB14, member RAS oncogene family)
- Racgap1 (Rac GTPase-activating protein 1)
- Rack1 (receptor for activated C kinase 1)
- Rbm19 (RNA binding motif protein 19)
- Rps6ka6 (ribosomal protein S6 kinase A6)
- Ruvbl1 (RuvB-like AAA ATPase 1)
- Ruvbl2 (RuvB-like AAA ATPase 2)
- Scx (scleraxis scleraxis bHLH transcription factor)
- Septin7 (septin 7)
- Sfrp2 (secreted frizzled-related protein 2)
- Sgf29 (SAGA complex associated factor 29)
- Sox17 (SRY (sex determining region Y)-box 17)
- Tada2a (transcriptional adaptor 2A)
- Tada3 (transcriptional adaptor 3)
- Tdg (thymine DNA glycosylase)
- Tenm4 (teneurin transmembrane protein 4)
- Tfpt (TCF3 (E2A) fusion partner)
- Tgif1 (TGFB-induced factor homeobox 1)
- Tgif2 (TGFB-induced factor homeobox 2)
- Tle6 (transducin-like enhancer of split 6)
- Trip12 (thyroid hormone receptor interactor 12)
- Uchl5 (ubiquitin carboxyl-terminal esterase L5)
- Utp25 (UTP25 small subunit processome component)
- Wdpcp (WD repeat containing planar cell polarity effector)
- Wdr5 (WD repeat domain 5)
- Wnt1 (WNT family member 1)
- Wnt2 (WNT family member 2)
- Wnt2b (wingless-type MMTV integration siteWNT)
- Wnt3a (WNT family member 3A)
- Wnt4 (WNT family member 4)
- Yeats2 (YEATS domain containing 2)
- Yy1 (YY1 transcription factor)
- Zbed3 (zinc finger, BED type containing 3)
- Zzz3 (zinc finger, ZZ domain containing 3)

Set: GOBP_REGULATION_OF_EMBRYONIC_DEVELOPMENT
regulation of embryonic development
Exact source: GO:0045995
